Organism: Mus musculus
Source: miEAA, miRTarBase mature

microRNAs (6):
- mmu-miR-190a-5p
- mmu-miR-223-3p
- mmu-miR-344d-3p
- mmu-miR-344e-3p
- mmu-miR-410-3p
- mmu-miR-9-5p

microRNA set: Zmynd8
